# ETS1 (ETS proto-oncogene 1, transcription factor) (part 7 of 8)

Organism: Homo sapiens
Source: UniBind robust binding sites
Method: ChIP-seq peaks with a well-placed motif match, within 1000 bases of a transcription start site; from most of the collection's experiments

Genes with a site, most supported first, continued:
ENSG00000288983, ENSG00000260899, TMEM265, STX1B, AC135050.3, ENSG00000280160, PRSS36, AC009088.2, AC009088.1, ITGAM, RNA5SP410, VPS35, AC096996.3, AC023813.4, ENSG00000287469, LOC124900375, ENSG00000260031, BRD7, AC007493.2, CYLD-AS1, AC009166.3, SALL1, LOC105371256, IRX5, ENSG00000289307,
ENSG00000259725, GNAO1, GNAO1-DT, BBS2, MT3, ENSG00000260549, ENSG00000291105, MT1F, CETP, ENSG00000279803, PLLP, CCDC102A, ADGRG3, MMP15, ENSG00000260186, NDRG4, CNOT1, GOT2, ENSG00000245768, ENSG00000260658, ENSG00000278893, CDH11, CMTM4, RRAD, CES3,
HSF4, NOL3, MATCAP1, EXOC3L1, SLC9A5, AC027682.5, TSNAXIP1, RANBP10, DPEP3, MIR6773, ESRP2, ENSG00000279649, RNU4-30P, VPS4A, AC026464.2, AARS1, AC010547.2, ENSG00000279757, AC116667.2, LOHAN2, RNU6-237P, AC099508.1, ENSG00000280152, AC009054.2, AC025287.2,
ADAMTS18, AC025284.1, LINC02131, MAF, MIR4720, ENSG00000197943, SDR42E1, AC009063.1, WFDC1, AC026469.1, LOC101928557, IRF8, FENDRR, FOXF1, MTHFSD, FLJ30679, AC093519.2, AC106745.1, ZCCHC14, ZCCHC14-DT, JPH3, LOC124903750, SLC7A5, ZFPM1, IL17C,
AC138028.4, ENSG00000224888, AC135782.2, CDH15, SLC22A31, AC009113.2, ANKRD11-AS3, ANKRD11-AS2, RNU6-430P, CENPBD1P, AFG3L1P, DOC2B, RPH3AL, ENSG00000262294, GLOD4, MRM3, SLC43A2, SCARF1, AC099684.3, ENSG00000280333, SGSM2, AC006435.1, RAP1GAP2-AS1, OR1R1, OR3A2,
NCBP3, CAMKK1, P2RX1, CXCL16, ZMYND15, VMO1, ENSG00000280254, RN7SL784P, ENO3, INCA1, AC087500.2, RABEP1, AC004706.1, MIR4520-1, MIR4520-2, XAF1, ENSG00000267047, ENSG00000267532, GABARAP, ENSG00000262302, SLC2A4, TNK1, AC113189.1, SAT2, EFNB3,
KDM6B, TMEM88, ENSG00000280046, HES7, ENSG00000288993, ENSG00000263620, SNORD118, TMEM107, ENSG00000266824, PFAS, CCDC42, PIK3R6, PIK3R5-DT, AC087501.3, AC027045.2, GAS7, MYH2, TMEM220, TMEM220-AS1, ENSG00000285220, MAP2K4, RPL21P122, AC005277.2, LINC02093, ENSG00000227790,
ENSG00000290377, ADORA2B, CENPV, SNHG29, ENSG00000277108, LINC02090, ENSG00000260328, MPRIP, AC104024.4, FLCN, ENSG00000264187, ENSG00000273948, SMCR2, SREBF1, AC087164.1, MIEF2, SACK1G, ENSG00000265185, AC007952.4, SNORD3D, EPN2-AS1, ULK2, AC015726.2, AC233702.7, LINC03146,
KSR1, SARM1, RPL23A, SNORD42B, TLCD1, AC010761.4, ENSG00000178082, NUFIP2, AC068025.1, AC104564.3, CORO6, AC104564.2, ENSG00000263370, AC104984.1, CPD, ATAD5, RPS17P3, AC138207.9, EVI2B, ENSG00000265118, RAB11FIP4, AC004253.2, ENSG00000264300, LOC105371734, MYO1D,
MYO1D-DT, TMEM98, ENSG00000283381, AC024610.2, LOC105371735, ENSG00000265356, AC022916.4, SLFN11, AC015911.2, ENSG00000267592, GAS2L2, MMP28, CCL5, RDM1, DHRS11, AC243773.2, DUSP14, AC243585.1, HNF1B, SRCIN1, SNORA21B, CACNB1, AC005288.1, NEUROD2, ENSG00000214546,
MIR4728, GRB7, GSDMA, ENSG00000265799, SNORD124, MED24, NR1D1, MIR6867, ENSG00000287644, RARA-AS1, ENSG00000264655, ENSG00000279775, KRTAP2-3, KRTAP16-1, KRT19, LINC00974, HAP1, ACLY, AC099811.1, RAMP2, RAMP2-AS1, AOC3, ENSG00000279602, RNU2-4P, CFAP97D1,
MPP2, PYY, NAGS, ATXN7L3-AS1, AC003102.1, ENSG00000288877, FZD2, RN7SL405P, C1QL1, ACBD4, HEXIM1, AC142472.1, ENSG00000264070, LINC02210, LINC02210-CRHR1, ENSG00000289729, ITGB3, ENSG00000259753, AC018521.3, SKAP1, HOXB1, HOXB-AS1, HOXB2, HOXB-AS3, MIR10A,
HOXB6, HOXB8, ENSG00000251461, RNU6-826P, PHOSPHO1, ZNF652, ZNF652-AS1, AC091180.3, TAC4, AC009720.1, SAMD14, CHAD, EPN3, CACNA1G, CACNA1G-AS1, LOC101927253, AC005920.4, TOM1L1, MSI2, ENSG00000286788, TSPOAP1, RNF43, ENSG00000285897, SEPTIN4, RNU1-108P,
RNU6-450P, HEATR6, ENSG00000267416, AC005746.2, LOC105371856, KCNH6, ENSG00000125695, SNORD104, SNHG25, SNORA50C, ENSG00000281311, MILR1, ENSG00000271779, ENSG00000270714, AXIN2, RNA5SP444, RPL17P41, BPTF, AC005332.1, SOX9, SOX9-AS1, CDC42EP4, LINC00469, GPR142, AC064805.1,
ENSG00000270993, MIR6785, SAP30BP-AS1, RNF157, PRPSAP1, AC015802.3, SNORD1B, SNORD1A, ST6GALNAC2, AC111182.2, LOC400622, ENSG00000279572, SYNGR2, ENSG00000267432, ENGASE, LINC01979, NPTX1, ENSG00000213128, ENSG00000280351, AC027601.3, AC027601.4, AC110285.2, AC139149.1, ENSG00000263585, CD7,
TEX19, AC124283.1, RAB40B, ENSG00000289945, FN3KRP, ENSG00000263063, AC144831.1, AP000915.1, AP000894.3, ENSG00000132204, ENSG00000289061, LPIN2, ENSG00000177337, DLGAP1, PTPRM, LOC124904242, TWSG1, TWSG1-DT, RAB31, ENSG00000266891, ENSG00000267165, IMPA2, CIDEA, PRELID3A, ENSG00000267570,
LDLRAD4-AS1, MIR4526, RNU6-316P, AC103987.2, GATA6-AS1, GATA6, AC091588.1, AC091588.2, CABLES1, SLC35D4, ENSG00000283084, ANKRD29, AC018697.1, ENSG00000264345, PSMA8, AC007996.1, AQP4-AS1, CDH2-AS1, ENSG00000286605, DSG2, GAREM1, ENSG00000228835, CCDC178, ASXL3, ENSG00000267642,
NOL4, AC104985.1, ENSG00000289867, GALNT1, AC090229.1, MOCOS, COSMOC, ENSG00000289833, HAUS1, ARK2C, ENSG00000287673, DYM-AS1, ENSG00000267717, SNORA37, RAB27B, AC027584.1, AC027097.2, LOC105372143, ENSG00000267396, ENSG00000252284, LMAN1, CCBE1, CDH20, TNFRSF11A, AC064801.1,
HMSD, DSEL, DSEL-AS1, CCDC102B, AC026585.1, DOK6, SOCS6, CBLN2, TIMM21, FBXO15, C18orf63, AC009704.3, ZNF516-AS1, ZNF516, ZNF516-DT, GALR1, NFATC1, ENSG00000279637, AC018445.1, MIER2, C2CD4C, FSTL3, PALM, ELANE, R3HDM4,
ENSG00000267736, STK11, CBARP, ENSG00000267778, REEP6, PLK5, AC027307.1, MBD3, AC005256.1, ENSG00000267125, AC012615.5, OAZ1, ENSG00000273734, LINGO3, AC005258.2, SPPL2B, LSM7, THOP1, AC119403.1, KF456478.1, RPL35P10, NFIC, DOHH, GIPC3, CACTIN,
MATK, ENSG00000289254, ZBTB7A, PLIN3, ENSG00000289543, ENSG00000267299, ENSG00000267952, MCOLN1, ENSG00000268614, RETN, CTXN1, ENSG00000269139, HNRNPM, ENSG00000279827, ZNF559, ZNF559-ZNF177, LOC124900430, RPL10P15, AC011511.3, ICAM5, CARM1, ENSG00000279807, TMEM205, PLPPR2, ZNF440,
ZNF844, ENSG00000214189, ENSG00000290812, ENSG00000230310, ENSG00000269693, PRDX2, THSD8, GCDH, MIR6515, DAND5, NFIX, MRI1, MIR1199, LOC124904642, AC011509.3, TECR, MIR639, ADGRE2, SLC1A6, EPHX3, BRD4, LOC124904643, CYP4F36P, CYP4F11, SIN3B,
ANKLE1, KCNN1, ENSG00000279172, MAST3, IQCN, SSBP4, ISYNA1, TM6SF2, ENSG00000267629, YJEFN3, LPAR2, ZNF626, ENSG00000269110, ENSG00000268685, ENSG00000269471, ZNF681, AC005394.1, VSTM2B, VSTM2B-DT, TSHZ3, ENSG00000267662, AC008738.1, LSM14A, PDCD2L, WTIP,
AC020910.2, LOC124904701, FXYD3, ENSG00000288942, FFAR1, AC002511.1, DMKN, GAPDHS, KIRREL2, LRFN3, ENSG00000267786, ENSG00000266973, ZNF571-AS1, ENSG00000291089, PPP1R14A, C19orf33, RASGRP4, FBXO17, AC011455.6, ACP7, PAF1, MED29, ENSG00000187534, CCNP, SERTAD3,
ENSG00000268797, B9D2, ENSG00000255730, ERICH4, ENSG00000269800, ENSG00000280014, ENSG00000268997, CD79A, ZNF526, CEACAM1, ETHE1, CADM4, PLAUR, CEACAM20, NECTIN2, APOC1P1, AC005757.1, POLR1G, PPM1N, ENSG00000267395, PGLYRP1, HIF3A, ENSG00000269151, PNMA8C, AC011484.1,
PTGIR, DACT3, DACT3-AS1, NPAS1, BBC3, AC073548.2, ZNF541, ENSG00000278999, EHD2, PLA2G4C-AS1, EMP3, SULT2B1, SACK1E, MAMSTR, PLEKHA4, SAXO3, TEAD2, DKKL1, ADM5, CPT1C, AC011495.3, PTOV1, PTOV1-AS1, NAPSA, GARIN5A,
EMC10, AC011473.3, ENSG00000268849, ENSG00000290859, NKG7, ENSG00000268957, SIGLEC12, SIGLEC6, SPACA6, FPR1, ZNF613, ZNF415, VN1R2, PRKCG, MIR935, CACNG6, CNOT3, MIR4752, ENSG00000288742, KIR3DX1, NCR1, GP6, ENSG00000267110, LOC124904795, PTPRH,
KMT5C, AC020922.4, TMEM238, CCDC106, ZNF749, ZNF814, ENSG00000269236, A1BG-AS1, ENSG00000268543, TRIM28, RN7SL525P, ENSG00000233684, ENSG00000225234, ENSG00000289136, AC010729.2, ENSG00000236008, AC093904.1, ASAP2, AC010969.2, GRHL1, LOC105373422, AC010969.1, RNU7-176P, ENSG00000270488, MIR3681HG,
AC130710.1, AC010745.2, AC010745.3, AC010745.5, VSNL1, SDC1, RHOB, ENSG00000290108, AC023137.1, GDF7, APOB, AC012506.2, ENSG00000235497, FAM228A, LOC105374328, NCOA1, KIF3C, CIB4, KCNK3, CENPA, AC013403.2, PREB, KRTCAP3, SUPT7L, SLC4A1AP,
FOSL2-AS1, AC104695.4, TRMT61B, ENSG00000228262, EIF2AK2, LINC03063, ENSG00000290100, PIRAT1, CYP1B1-AS1, RNU4-63P, MTA3, ENSG00000232202, PLEKHH2, LINC01833, ENSG00000274547, SIX2, AC093702.1, AC016722.1, ENSG00000239332, RNU4-49P, GPR75, AC092839.2, AC012358.3, MIR216A, AC007100.1,
ENSG00000237522, COMMD1, LOC124906140, AC007389.5, PLEK, ENSG00000203395, PROKR1, AC016700.3, LINC01816, CD207, ATP6V1B1-AS1, ANKRD53, ENSG00000289327, RAB11FIP5, AC010913.1, PRADC1, NAT8, BOLA3, BOLA3-DT, SLC4A5, AC005041.4, LBX2, LBX2-AS1, AC005041.3, HK2-DT,
LRRTM4, ENSG00000182814, SUCLG1, ENSG00000289076, ENSG00000186854, AC022210.2, SH2D6, TMEM150A, ATOH8, SNORD94, ENSG00000284879, THNSL2, FAHD2A, STARD7, ENSG00000204685, FER1L5, SEMA4C, LOC124900516, INPP4A, REV1, LINC01849, ENSG00000281162, AC007271.1, IL33R, LINC01102,
ENSG00000230690, ENSG00000233639, LINC01159, ROSSALIND, ENSG00000235319, NCK2, ENSG00000290119, SULT1C4, RANBP2, ENSG00000240350, MIR4435-2HG, FBLN7, ZC3H8, LOC124907871, PAX8-AS1, ENSG00000236255, ENSG00000224967, ENSG00000259094, TMEM177, AC073257.2, GLI2, LINC01823, AC110926.2, AC010976.1, MYO7B,
ENSG00000289374, CCDC74B, GPR148, AMER3, LOC124907890, RAB6D, AC073869.5, CCDC74A, ENSG00000290902, TMEM163, ENSG00000287463, RAB3GAP1, THSD7B, AC009951.5, ZEB2-AS1, ENSG00000275372, ENSG00000273537, ENSG00000277444, ENSG00000228236, AC104777.1, RIF1, FMNL2, ARL6IP6, PRPF40A, ERMN,
AC013731.1, CCDC148, MIR6888, TBR1, DPP4, ENSG00000230918, GRB14, AC009495.2, CERS6-AS1, DHRS9, LRP2, ENSG00000231550, SP5, ERICH2, ENSG00000234350, GAD1, AC007405.2, ENSG00000289413, ITGA6, ENSG00000230104, RAPGEF4-AS1, LINC01960, ENSG00000280414, CHN1, HOXD11,
HOXD8, ENSG00000237380, IFT70B, OSBPL6, AC010680.2, CCDC141, CERKL, ENSG00000231739, RNA5SP114, PMS1, ORMDL1, AKAP19, STAT4, LINC01825, ENSG00000203435, SATB2-AS1, ENSG00000290906, TMEM237, AC007279.2, RPL13AP12, CTLA4, ENSG00000277502, AC008269.1, FZD5, ERBB4,
SPAG16, ENSG00000196096, LINC01614, MREG, SMARCAL1, ENSG00000235042, IGFBP2, ENSG00000287498, TNS1-AS1, CXCR1, GPBAR1, RNU6-136P, DNAJB2, ASIC4, RNF228, ENSG00000203531, ENSG00000234193, SERPINE2, IRS1, AC010735.2, AGFG1, MIR5703, SLC19A4P, SLC19A3, ENSG00000230385,
ENSG00000235013, C2orf72, PSMD1, MIR4777, B3GNT7, LINC00471, AC017104.6, ENSG00000277986, MIR1244-1, ENSG00000204121, AC068134.2, EFHD1, AC097713.1, GBX2, GBX2-AS1, AC084030.1, ESPNL, ENSG00000279484, ERFE, ENSG00000286307, AC079612.2, OTOS, KIF1A, FARP2, AL117335.1,
SNORD110, SNORD57, SNORD56, OXT, RN7SL555P, ADRA1D, AL121890.5, FERMT1, AL354824.1, SNAP25, SNAP25-AS1, LOC128706665, ENSG00000224961, AL109837.2, AL109837.3, AL161938.1, SPTLC3, ESF1, NDUFAF5, KIF16B, OTOR, AL160411.1, KAT14, PET117, ENSG00000199719,
DZANK1, POLR3F, RPS19P1, LINC00237, LINC01726, LOC284788, ENSG00000279447, ENSG00000279164, RNA5SP478, CST13P, RNU6-1257P, ENSG00000282870, FRG1BP, RNU6-384P, AL110115.2, ABALON, TSPY26P, POFUT1, PLAGL2, NECAB3, AL121906.1, ENSG00000228958, RPS2P1, ENSG00000231034, NCOA6,
ENSG00000279253, ENSG00000272897, ENSG00000289872, TGIF2-RAB5IF, NDRG3, SAMHD1, AL359555.2, LOC124904974, SNORA71C, SNORA71D, SNORA71E, SNORA60, RN7SL116P, MAFB, PLCG1-AS1, EMILIN3, RN7SL666P, RNU6-1251P, L3MBTL1, TOX2, GDAP1L1, KCNS1, ENSG00000283142, LOC101929863, ENSG00000233352,
RBPJL, AL021578.1, CDH22, AL133520.1, AL031666.3, ENSG00000224565, AL121888.2, AL121888.1, RNU6-919P, RNF114, AL161937.1, LINC01273, LINC01271, RIPOR3, BCAS4, KCNG1, ATP9A, SALL4, PPIAP10, AL354984.2, ANKRD60, RAB22A, NELFCD, ENSG00000285091, SYCP2,
PPP1R3D, ENSG00000228340, LOC105372703, MIR3195, TAF4, LOC105372705, LAMA5, RPL7P3, ENSG00000277496, OGFR-AS1, COL9A3, BHLHE23, ENSG00000125514, LINC01056, MIR124-3, ENSG00000273047, DNAJC5, UCKL1, C20orf204, AL355803.1, TCEA2, MYT1, LOC102724023, ENSG00000286146, LOC105377134,
ANKRD20A18P, RBM11, ABCC13, SAMSN1-AS1, AJ009632.1, D21S2088E, LINC01684, CYYR1-AS1, ENSG00000156273, TIAM1, TIAM1-AS1, ENSG00000252045, IFNAR2, IFNGR2, KCNE1, CLIC6, RNU6-992P, ENSG00000223741, AP000696.3, SIM2, RNU6-696P, DSCR9, GET1, GET1-SH3BGR, B3GALT5-AS1,
AF064860.1, MX2, AP001615.1, AP001619.1, LINC01671, ENSG00000237864, RRP1, AIRE, SSR4P1, COL18A1, ENSG00000205424, COL6A2, ENSG00000227438, AP001469.3, ENSG00000289511, FRG1FP, ENSG00000285045, TMEM121B, LINC01664, AC007666.2, BID, AC016027.3, AC004461.2, DGCR2, AC004471.1,
ESS2, CLTCL1, ENSG00000287146, RN7SL168P, AC000082.1, AC000067.1, MIR4761, LINC02891, SCARF2, TMEM191A, CCDC116, MIR130B, ENSG00000284630, YPEL1, IGLVI-42, ZNF280A, IGLV3-32, AC244250.1, IGLV3-9, ENSG00000289120, DERL3, SLC2A11, AP000350.5, MIF, GGT5,
SPECC1L, SPECC1L-ADORA2A, LOC124905092, KIAA1671-AS1, LOC105372969, ENSG00000285690, IGLL3P, CRYBB2P1, TPST2, ENSG00000226912, LINC01638, TTC28, ZNRF3, AC004882.3, RPL36P17, LIF, LIF-AS2, ENSG00000289888, SEC14L2, RNU6-564P, AC004832.4, AC004832.5, MIR3200, PIK3IP1, ENSG00000228839,
ENSG00000285404, RFPL3, ENSG00000288777, MB, APOL4, ENSG00000288778, Z82215.1, CACNG2, ENSG00000234688, CIMIP4, BAIAP2L2, KDELR3, DMC1, CBY1, FAM227A, AL021707.8, NPTXR, CBX6, CBX7, AL031590.1, MGAT3, MIURF, SACK1F, ENSG00000272834, ENSG00000231907,
ENSG00000289292, CSDC2, LOC105373044, DESI1, XRCC6, CENPM, SEPTIN3, NAGA, Z99716.2, SMDT1, SCUBE1, PNPLA3, RTL6, KIAA0930, AL121672.3, AL121672.1, MIR3619, TTC38, BX539320.1, IL17REL, AL022328.1, PLXNB2, ADM2, MIOX, CRBN,
LRRN1, ENSG00000144455, BHLHE40-AS1, LMCD1, ENSG00000227110, SRGAP3, SRGAP3-AS4, CAMK1, SLC6A1, SLC6A1-AS1, ENSG00000288969, MKRN2, SNORA7A, FBLN2, GALNT15, ZNF385D, C11orf98P3, ENSG00000275227, TOP2B, MIR4442, KLHL25P1, H3P11, OSBPL10-AS1, GPD1L, AC112211.1,
STAC, AC011816.2, AC097359.3, ITGA9, ENSG00000290076, MIR26A1, ACVR2B-AS1, ENSG00000289558, KRABD1, ENSG00000273291, ENSG00000271192, AC006058.3, LINC01988, ZNF852, ZNF660, CLEC3B, LARS2, CCR3, LTF, LRRC2-AS1, ENSG00000288718, CRIPTO, PTH1R, MYL3, SNORD13P3,
SCAP, CSPG5, RPS27P30, MAP4, CDC25A, ENSG00000164053, AC134772.1, COL7A1, MIR425, IHO1, GMPPB, CAMKV, RBM5-AS1, SEMA3B, IFRD2, HYAL1, RASSF1-AS1, AC096920.1, IQCF1, ENSG00000280422, ABHD14A, TLR9, MIRLET7G, NISCH, ITIH4,
MIR8064, CACNA1D, FLNB, AC137936.1, DNASE1L3, PXK, AC138057.1, ENSG00000241572, UBA3, ENSG00000270562, CCDC137P1, GXYLT2, LINC00960, MIR4273, AC108752.1, AC099542.2, VGLL3, EPHA3, LOC105373999, AC078828.1, ENSG00000184220, NXPE3, ALCAM, ENSG00000242759, DUBR,
HHLA2, RPL13P8, DPPA4, ENSG00000289358, ENSG00000240766, SLC9C1, LOC105374042, CD200, BTLA, CCDC80, CD200R1, QTRT2, CCDC191, DRD3, ZBTB20-AS5, ZBTB20-AS4, LINC03051, CFAP91, ENSG00000285585, GPR156, HGD, AC072026.2, ILDR1, ADCY5, HACD2,
ENSG00000239523, ENSG00000244286, ENSG00000229048, RNU6-232P, KLF15, ENSG00000289641, ENSG00000290035, RNU2-37P, RUVBL1-AS1, LINC01565, ENSG00000239503, CFAP92, RAB43, RN7SL752P, ALG1L2, LINC02014, AC130888.1, NUDT16, RAB6B, KY, AC016931.1, DZIP1L, FAIM, FOXL2, FOXL2NB,
ENSG00000249540, LOC105374134, PLS1, AC072028.1, PAQR9, PAQR9-AS1, GAPDHP47, RPS17P10, AGTR1, HLTF, HLTF-AS1, PFN2, SELENOT, ENSG00000244265, MRPL42P6, ARHGEF26, ARHGEF26-AS1, ENSG00000242151, MME, KCNAB1, SHOX2, RSRC1, SCHIP1, RNU7-136P, LINC01322,
BCHE, ACTRT3, AC078802.1, AC026355.2, LINC02015, AC007620.3, ACTL6A, KLHL6-AS1, MAP6D1, VWA5B2, SNORD66, DGKG, SNORD2, P3H2, P3H2-AS1, UTS2B, ENSG00000229155, AC024559.1, LINC02028, AC117469.1, GP5, FAM43A, RNU6ATAC24P, MUC20, ENSG00000289747,
SDHAP1, SLC51A, TM4SF19, ENSG00000273331, AC092933.2, PAK2, MELTF-AS1, ENSG00000290937, ABCA11P, TMEM271, NEUID, AC139887.4, CPLX1, SLC26A1, NSG1, EVC, CRMP1, ENSG00000289414, AC113615.1, CFAP184-OT1, LOC389199, SLC2A9-AS1, NKX3-2, CC2D2A, BST1,
AC104656.1, FAM184B, LCORL, SLIT2, SEL1L3, AC016687.2, AC110790.1, PGCKA1, PTTG2, KLF3, ENSG00000231160, KLHL5, ENSG00000249216, BEND4, KCTD8, CORIN, DCUN1D4, USP46, USP46-DT, ERVMER34-1, LNX1-AS2, ENSG00000250815, GSX2, SRD5A3, ENSG00000288695,
ARL9, SPMAP2L, HOPX, UGT2B7, SLC4A4, NPFFR2, ADAMTS3, LOC124900180, PF4V1, PF4, SCARB2, CCDC158, SHROOM3, ENSG00000270244, ENSG00000289443, FRAS1, ANXA3, FGF5, ENSG00000289186, SLC66A2P2, CDS1, MAPK10, GPRIN3, BMPR1B, ENSG00000249599,
DDIT4L, DDIT4L-AS1, RPL21P49, ENSG00000224207, AC004052.1, CXXC4-AS1, AC096577.1, TET2, GIMD1, CASP6, ENPEP, PITX2, RPL32P13, UGT8, NDST3, USP53, ENSG00000178636, GTF2IP12, ENSG00000291203, ENSG00000250344, SMIM43, PP12613, AC053545.1, FAT4, SLC25A31,
LARP1B, LINC02615, LINC03140, PABPC4L, ENSG00000251291, PCDH18, ENSG00000286320, AC097658.2, ENSG00000245112, ENSG00000249741, HHIP, HHIP-AS1, LINC02266, C4orf51, AC092435.1, PRSS48, AC080078.1, RPS14P6, FHDC1, ENSG00000287642, AC093599.1, TLR2, LRAT, RBM46, RBM46-AS1,
NPY2R, ENSG00000250538, PDGFC, ENSG00000250622, APELA, CLCN3, HAND2-AS1, WDR17, AGA-DT, AC020551.1, WWC2-AS1, ENSG00000249096, CCDC110, ENSG00000249679, PDLIM3, SORBS2, TLR3, FAM149A, FAT1, RNU6-173P, RNA5SP174, SLC9A3-OT1, ENSG00000225138, CEP72, ENSG00000249650,
ENSG00000288549, AC025187.1, AC010634.1, ENSG00000279450, RETREG1-AS1, LINC02218, ENSG00000248693, RNU6-1079P, TMEM183AP2, RXFP3, ENSG00000250767, LOC124900957, ENSG00000290548, PRLR, ENSG00000248587, GDNF, EGFLAM-AS2, C9, LOC124900196, PAIP1, ISL1, ISL1-DT, RPL13AP13, SNX18, ENSG00000280159,
GZMOP, MCIDAS, ANKRD55-AS1, ANKRD55, ENSG00000251435, GPBP1, ENSG00000289152, LOC101928505, ENSG00000276233, KRT8P31, DIMT1, RGS7BP, RPS2P23, TILRLS, MARVELD2, ENSG00000249743, FAM169A, ENSG00000271714, CERT1, POLK, F2RL1, ENSG00000289924, ZBED3, ZBED3-AS1, LHFPL2,
FAM151B, FAM151B-DT, ANKRD34B, RASGRF2, ENSG00000251450, ENSG00000249772, CKMT2, SSBP2, EDIL3, EDIL3-DT, MEF2C-AS2, CETN3, CETN3-AS1, LYSMD3, AC074132.1, ARRDC3, AC026780.2, AC020900.1, SLCO4C1, ENSG00000250145, TSLP, EPB41L4A-AS3, MCC, FEM1C, DTWD2,
DMXL1, ENSG00000249494, RNA5SP190, ENSG00000272139, AC025465.3, ALDH7A1, MARCHF3, MEGF10, MEGF10-DT, MIR4633, ENSG00000286676, FNIP1, ENSG00000273217, ENSG00000279584, PDLIM4, ENSG00000197536, ENSG00000283782, ENSG00000230612, LINC01843, C5orf24, LINC02900, TGFBI, SMAD5, ENSG00000248351, CDC23,
CDC25C, RNU5B-4P, AC113361.1, CXXC5-AS1, AC008667.1, PSD2-AS1, NRG2, HBEGF, PCDHGA4, PCDHGB2, PCDHGA10, PCDHGB7, PCDHGA12, PCDHGB9P, PCDHGC5, ENSG00000277968, ENSG00000274721, POU4F3, STK32A, ENSG00000250343, ADRB2, ENSG00000253865, ENSG00000275871, MIR143, MIR378A,
PDGFRB, ARSI, NDST1, ENSG00000253852, IRGM, AC008641.1, RNA5SP197, CLMAT3, FAXDC2, HAVCR1, AC008676.1, ENSG00000279204, AC134043.2, PWWP2A, C1QTNF2, GABRA1, SLIT3, LOC100128059, KCNMB1, KCNIP1-OT1, RANBP17, SH3PXD2B, ENSG00000253445, DUSP1, AC008429.3,
BNIP1, ENSG00000253172, ENSG00000289493, ENSG00000253428, GPRIN1, MIR4281, UNC5A, HK3, FGFR4, OR1X5P, AC106795.5, HNRNPAB, RN7SKP70, RNU1-39P, ZNF454, RUFY1-AS1, MRNIP, MRNIP-DT, MAPK9, MAPK9-DT, LOC102725231, TRIM7, AL035696.1, LINC03066, MARK2P18,
FOXF2, MIR6720, TUBB2A, SLC22A23, AL391422.2, AL391422.3, TGILR, RPS25P7, AL162718.3, ENSG00000260239, CDYL, FARS2, LYRM4, ENSG00000287002, DSP, DSP-AS1, BMP6, GCNT2P1, SYCP2L, ERVFRD-1, AL357518.1, AL022724.3, AL157373.2, LOC100130357, GFOD1,
ENSG00000237786, 5S_rRNA, RNU6-1114P, RBM24, ENSG00000287559, CAP2, BOLA2P3, DCDC2, KIAA0319, AL133268.3, SLC17A1, ENSG00000234816, H2BC3, H3C4, H2AC10P, H2BC10, ENSG00000290789, LOC101928743, BTN2A2, ENSG00000271071, ZNF391, H4C12, COX8CP1, ENSG00000287279, HCG15,
ENSG00000290479, ENSG00000227262, HLA-K, HLA-J, ENSG00000237669, RNF39, HLA-E, C6orf136, SFTA2, ENSG00000233529, ENSG00000204528, AIF1, PRRC2A, ENSG00000289375, ENSG00000204422, ENSG00000255552, SAPCD1, PRRT1, PPT2, PPT2-EGFL8, LOC100507547, ENSG00000285085, MIR6721, RNF5, AL645941.3,
RNY4P10, SCUBE3, MIR7111, RPS15AP19, CLPSL2, ENSG00000224666, ETV7, CDKN1A, DINOL, RAB44, CPNE5, GLP1R, KCNK17, KIF6, ADCY10P1, AL031778.1, TREML1, ENSG00000290034, TREM1, LINC01276, C6orf132, DNPH1, CRIP3, VEGFA, AL136131.3,
LINC03040, TMEM63B, MRPL14, TMEM151B, ENSG00000225730, TFAP2B, ENSG00000289276, ENSG00000216775, RNU6-464P, MIR5685, TINAG, COL21A1, ENSG00000220666, BAG2, ENSG00000226803, ENSG00000218048, ENSG00000227706, AL713998.4, ENSG00000237643, FAM135A, FAM135A-AS1, LOC100132834, OOEP, OOEP-AS1, SENP6,
HTR1B, IRAK1BP1, HMGN3-AS1, ENSG00000231533, RPL35AP18, TENT5A, ENSG00000287294, CNR1, PM20D2, PM20D2-AS1, ANKRD6, MANEA, MANEA-DT, KLHL32, SIM1, ASCC3, ENSG00000260000, POPDC3, BEND3, SCML4, OSTM1-AS1, ENSG00000279398, ARMC2, SESN1, CEP57L1,
ENSG00000219700, RNY3P11, SLC16A10, ENSG00000289198, MARCKS, TRAPPC3L, CALHM5, FAM162B, SLC35F1, LOC107986524, ENSG00000217330, ASF1A, ENSG00000275339, NKAIN2, TPD52L1, CENPW, STX7, HLFP1, TARID, ENSG00000290029, HBS1L, LOC124901405, LOC124901407, ENSG00000220412, NHSL1,
GRM1, SUMO4, GINM1, LRP11, RAET1E-AS1, RAET1M, PPP1R14C, ESR1, AL078582.1, RGS17, TIAM2, ENSG00000218596, ENSG00000288910, CACYBPP3, EZR-AS1, RNU6-293P, LOC124901449, LOC124901457, DKFZp451B082, QKI, AL445307.1, Z97205.1, LINC00602, RNU6-153P, ENSG00000280991,
ENSG00000231654, ENSG00000249141, CEP43, ENSG00000272980, Z94721.3, ENSG00000287594, ENSG00000146521, LOC441179, AL009178.3, AFDN, KIF25, ENSG00000229921, ENSG00000226445, LOC101929614, LOC102724511, LOC105378153, ENSG00000227508, DLL1, FAM20C, AC093627.3, ENSG00000249852, LOC442497, PDGFA, GPER1, MICALL2,
ENSG00000225981, AC074389.3, MAD1L1, MIR6836, CHST12, IQCE, GNA12, AC073316.1, AC092428.1, AC092171.4, FSCN1, CYTH3, GRID2IP, VWDE, DGKB, LINC02587, MACC1, GIRGL, STEAP1B-AS1, KLHL7, ENSG00000230658, LOC107986777, NPY, AC005165.3, ENSG00000276771,
ENSG00000274864, ENSG00000274396, ENSG00000277694, HOXA2, HOXA3, HOXA5, HOXA-AS3, ENSG00000272801, ENSG00000273433, AC004080.4, HOXA9, HOXA10-AS, MIR196B, ENSG00000278592, ENSG00000243766, ENSG00000276609, ENSG00000278708, ENSG00000277553, EVX1, ENSG00000235669, SCRN1, PLEKHA8, ENSG00000283618, AC007036.3, AC005154.3,
ENSG00000250424, PDE1C, AC018637.1, TBX20, ENSG00000289335, ENSG00000290087, AC007349.3, ENSG00000231916, TRGV8, AC006033.2, TRGV5, AC004837.3, ENSG00000237251, C7orf25, MRPS24, UBE2D4, H2AZ2, SEPTIN7P2, ENSG00000291208, LINC03209, PKD1L1, C7orf57, AC020743.2, FIGNL1, ENSG00000290114,
LOC124900240, ENSG00000218586, EGFR, EGFR-AS1, LANCL2, ENSG00000223475, FKBP9P1, MTCO1P8, ZNF273, TPST1, ENSG00000289177, GTF2IRD1P1, GTF2IP4, SPDYE10, TBL2, BUD23, DNAJC30, STX1A, CLDN4, CLIP2, ENSG00000287815, ENSG00000277072, ENSG00000289346, ENSG00000290833, ENSG00000275121,
GTF2IP1, POR, MIR4651, RNU6-863P, DTX2, CCDC146, ENSG00000214439, ENSG00000291121, RPL13AP17, SEMA3C, ELAPOR2, RUNDC3B, STEAP1, CDK14, MIR1285-1, SAMD9, AC003092.1, COL1A2, ENSG00000230682, PDK4, LMTK2, BRI3, AC004893.3, SMURF1, PTCD1,
CPSF4, ZNF789, CYP3A5, STAG3, GPC2, SPACDR, NYAP1, AC092849.3, ENSG00000225807, SAP25, GIGYF1, EPHB4, ACHE, VGF, POLR2J2, POLR2J2-UPK3BL1, FAM185A, AC105052.5, ENSG00000224415, ENSG00000289613, EFCAB10, AC005050.3, LINC02577, DUS4L, COG5,
DUS4L-BCAP29, AC005046.1, LOC124901861, LOC128031837, ENSG00000288640, ENSG00000279288, AC006159.1, ENSG00000004866, ST7-OT4, ENSG00000275359, ENSG00000277583, ST7-AS1, ENSG00000273596, ENSG00000288635, ENSG00000273571, MIR6132, CTTNBP2, CPED1, ENSG00000289578, ENSG00000225795, ARF5, LRRC4, ENSG00000292309, ENSG00000289434, PRRT4,
ATP6V1F, FLNC-AS1, TSPAN33, LINC03008, ENSG00000274500, PODXL, AKR1B10, AC015987.1, ENSG00000289600, ENSG00000214815, FMC1, FMC1-LUC7L2, NDUFB2, NDUFB2-AS1, PRSS3P3, TRBV2, TRBV4-1, TRBV4-2, TRBV8-1, TRBV7-3, TRBV5-4, PRSS2, MIR6892, RNY1, GHET1,
ZNF212, ENSG00000244560, ZNF775, EIF2AP1, KCNH2, LOC128092247, AC010973.2, GBX1, AC005486.1, WDR86, ENSG00000241456, MIR3907, RN7SL76P, KMT2C, FABP5P3, ENSG00000217825, TDRP, AC026950.2, DLGAP2, ENSG00000289473, ANGPT2, ENSG00000284620, FAM86B3P, PPP1R3B, ENSG00000248538,
LINC03022, PRSS52P, RP1L1, RNA5SP252, SOX7-AS1, SOX7, FAM167A, C8orf48, SGCZ, MICU3, ENSG00000289225, ENSG00000283402, LZTS1, LINC02153, NPM2, HR, REEP4, PIWIL2, ENSG00000254064, ENSG00000248235, LOC254896, ENSG00000284956, NKX3-1, STC1, NEFM,
AF106564.1, ENSG00000289357, MIR6843, SCARA3, ENSG00000279302, ENSG00000253875, ENSG00000253907, ZNF395, FZD3, AC084262.1, AC131254.2, MIR3148, AC026979.3, ADGRA2, AP006545.3, AC069120.1, AC067817.2, PLAT, MIR4469, ENSG00000254348, ENSG00000253330, ENSG00000287959, PCMTD1, ENSG00000228801, ENSG00000254314,
AC022034.4, RNU105C, ENSG00000248578, ASPH, MIR4470, TTPA, MIR124-2HG, PDE7A, ENSG00000272192, MCMDC2, CPA6, PRDM14, LACTB2, XKR9, ENSG00000285579, RPS20P20, ENSG00000253383, ENSG00000270866, LINC01109, ZFHX4, ZFHX4-AS1, LOC124901966, PAG1, ENSG00000280193, WWP1,
DCAF4L2, RPSAP74, PDP1, MIR378D2HG, MIR378D2, ENSG00000261437, ESRP1, GDF6, AP002982.2, ERICH5, ENSG00000253666, NACA4P, AP001208.1, ENSG00000253923, AC025370.1, ZFPM2, EMC2, NUDCD1, ENY2, ENSG00000248050, KCNV1, AC027451.1, CSMD3, AC055788.1, LOC124902081,
ENSG00000253819, LOC124902101, MTSS1, AC084116.1, CASC8, MIR1204, MIR1207, MIR1208, LOC124902022, AC011257.1, AC022973.5, LOC124902027, KHDRBS3, AC040914.1, AC107375.1, ENSG00000280035, ENSG00000254197, LINC00051, AP006547.1, LYNX1, LYNX1-SLURP2, LY6E, ENSG00000247317, GPIHBP1, MAFA,
MIR661, GRINA, CATSPERQ, ENSG00000271698, VPS28, ZFTRAF1, KIFC2, LRRC24, ENSG00000290885, PGM5P3-AS1, ENSG00000284986, DOCK8-AS1, ENSG00000229875, DMRT1, RNU6-1073P, VLDLR, VLDLR-AS1, SLC1A1, ECM1P1, RPL23AP57, LINC02851, AL135923.1, ENSG00000288556, RPL7AP47, NFIB-AS1,
RNU6-559P, AL591222.1, HACD4, IFNE, ENSG00000224854, CDKN2B, AL451137.2, SPMIP6, ENSG00000279489, SPATA31G1, ENSG00000287287, ENSG00000235619, TESK1, TPM2, MIR6852, MSMP, NPR2, HRCT1, SPAAR, OR2S2, AL450267.1, GRHPR, SLC25A51, ENSG00000291061, LERFS,
PIP5K1B, CFAP95, CFAP95-DT, TRPM3, PCSK5, PCA3, RN7SKP242, ENSG00000273806, FRMD3-AS1, AGTPBP1, GOLM1, LOC124902204, AL390791.1, S1PR3, SHC3, GADD45G, ENSG00000233081, ROR2, SUSD3, AL583839.1, ENSG00000282886, SLC71A2, FBP1, AL354893.2, AL161729.1,
ENSG00000225194, ENSG00000237212, AL133477.3, HABP4, MIR1302-8, ENSG00000229338, LOC105376174, TMEFF1, RPL31P43, PTPN3, ZNF483, ENSG00000250068, ENSG00000271631, HDHD3, AL138895.1, ATP6V1G1, DELEC1, AL513122.2, TTLL11, LHX6, OR1B1, RABGAP1, ENSG00000286718, STRBP, LHX2-AS1,
NEK6, ENSG00000235332, CFAP157, TOR2A, AL162586.2, ENG, ST6GALNAC6, ST6GALNAC6-1, ST6GALNAC4, DNM1, MIR199B, MIR3154, CERCAM, AL356481.2, ENSG00000251184, MIGA2, DOLPP1, AL592211.2, AL158151.4, ENSG00000226355, AL353803.4, PTGES, AL136141.1, GPRACR, HMCN2,
ASS1, PRDM12, AIF1L, ENSG00000288727, SNORD62B, ADAMTSL2, SARDH, BRD3, COL5A1, QSOX2, AL592301.1, DIPK1B, SNORA17B, SNORA17A, ENSG00000281808, LCN8, ENSG00000272679, ENSG00000273066, CCDC183-AS1, AJM1, TRAF2, MIR4479, CLIC3, ENSG00000279073, SAPCD2,
LRRC26, MIR3621, RNF224, BX255925.4, BX255925.1, NRARP, MT-ND6, MT-CYB, MT-TE, MT-TT, MT-TP, PPP2R3B, AL732314.6, AL672277.1, CD99P1, MIR6089, LINC03112, LINC00102, ARSL, GPR143, ARHGAP6, PRPS2, ENSG00000289959, AC079171.1, GPM6B,
ENSG00000289237, ENSG00000226536, RBBP7, NHS, CDKL5, ENSG00000236187, ENSG00000237836, EIF1AX, PRDX4, PDK3, PCYT1B, ENSG00000228933, MIR6134, MAGEB2, GK, PRRG1, ENSG00000250349, DYNLT3, RNU7-7P, AF241728.2, ENSG00000238123, AL592164.2, LINC03099, MAOA, NDP,
ENSG00000270069, GLOD5, PRICKLE3, NUDT10, RPSAP62, HUWE1, FGD1, RRAGB, UBQLN2, FAAH2, ENSG00000233661, ZC3H12B, STARD8, DLG3, ZMYM3, RTL5, ENSG00000277922, NEXMIF, ZDHHC15, ENSG00000215105, FGF16, GPR174, ITM2A, TENT5D, CHMP1B2P
